Organism: Caenorhabditis elegans
Source: WormEnrichr library Phenotypes WormBase 2018
Set type: genes associated with a phenotype

Genes (28):
- dylt-1 (DYnein Light chain (Tctex type))
- arp-1 (Actin)
- ifo-1 (Intermediate Filament Organize)
- cap-2 (F-actin-capping protein subunit beta)
- nud-1 (Nuclear migration protein nudC)
- arp-11 (Actin-related protein 10)
- rfip-1 (FIP-RBD domain-containing protein)
- lpin-1 (LNS2/PITP domain-containing protein)
- dlc-1 (Dynein light chain 1, cytoplasmic)
- dnc-1 (Dynactin subunit 1;Dynein associated protein domain-containing protein)
- F49C12.12 (DUF1648 domain-containing protein;Ribonuclease kappa)
- cap-1 (F-actin-capping protein subunit alpha)
- unc-116 (Kinesin heavy chain)
- par-5 (14-3-3 domain-containing protein;14-3-3-like protein 1)
- par-3 (PDZ domain-containing protein;Partitioning defective protein 3)
- par-1 (Serine/threonine-protein kinase par-1)
- dyrb-1 (Dynein light chain roadblock)
- F25H2.4 (MPN domain-containing protein)
- dhc-1 (Dynein heavy chain, cytoplasmic)
- par-6 (Partitioning defective protein 6)
- hpo-34 (Protein kinase domain-containing protein;ZM domain-containing protein)
- ZC262.7 (Kinesin motor domain-containing protein)
- M117.3 (14-3-3 domain-containing protein)
- C32D5.11 (RING-type domain-containing protein)
- nud-2 (Protein nud-2)
- lis-1 (Lissencephaly-1 homolog)
- dnc-2 (putative dynactin subunit 2)
- dyci-1 (WD_REPEATS_REGION domain-containing protein)

Set: late endosome localization variant WBPhenotype:0002105
